# HSF1 (heat shock transcription factor 1) (part 2 of 2)

Organism: Homo sapiens
Source: UniBind robust binding sites
Method: ChIP-seq peaks with a well-placed motif match, within 1000 bases of a transcription start site; from most of the collection's experiments

Genes with a site, most supported first, continued:
RNU6-8, BAZ1A-AS1, MIR4503, DNAAF2, VCPKMT, L2HGDH, DMAC2L, MAP4K5, ATL1, FRMD6, ENSG00000258503, CNIH1, MAPK1IP1L, DLGAP5, TIMM9, KIAA0586, PCNX4, PCNX4-DT, MNAT1, HIF1A-AS3, PPP2R5E, ENSG00000261242, ZBTB25, ZBTB1, CHURC1-FNTB,
CHURC1, ZFYVE26, RPL12P7, ENSG00000289626, AL391262.1, ENSG00000280073, SLC39A9, ERH, ENSG00000258689, AC004828.1, DCAF4, RBM25, AC005280.1, PNMA1, MIDEAS, PTGR2, ENSG00000258653, TMED10, AL691403.2, FLVCR2-AS1, GTF2A1, GTF2A1-AS1, FLRT2-AS1, FOXN3, AL137230.1,
CALM1, LINC02321, ATXN3, CPSF2, NDUFB1, UBR7, GON7, SERPINA10, AL049839.3, GLRX5, SNHG10, LOC124903372, AL158800.1, ENSG00000258982, LOC105370670, AL118558.3, ENSG00000289482, ZNF839, LINC02323, MARK3, BAG5, COA8, ENSG00000256500, ZFYVE21, XRCC3,
MIR203A, MIR203B, FAN1, SLC12A6, NOP10, NUTM1, MEIS2, AC078909.1, ENSG00000175779, EIF2AK4, BMF, RMDN3, EXD1, CHP1, OIP5, NUSAP1, VPS39, ENSG00000261002, UBR1, EPB42, TUBGCP4, ZSCAN29, GOLM2, ENSG00000289277, SPG11,
TRIM69, ENSG00000259433, GATM, AC025580.3, SECISBP2L, GALK2, COPS2, ENSG00000259467, AP4E1, ENSG00000259709, RAB27A, PIGB, PIGBOS1, LINC03065, TCF12, ENSG00000285253, TCF12-DT, AC084781.1, ENSG00000278513, ANXA2, RPS27L, AC007950.2, USP3, HERC1, MIR422A,
SNX1, CIAO2A, PPIB, ZNF609, OAZ2, PDCD7, RNU5B-1, HACD3, SLC24A1, INTS14, RAB11A, TIPIN, SNAPC5, MIR4512, ZWILCH, RPL4, SMAD6, AC110048.2, AAGAB, IQCH, MAP2K5, MAP2K5-DT, CLN6, ENSG00000260007, KIF23,
KIF23-AS1, ENSG00000259191, LINC02205, SALRNA2, ENSG00000259532, PARP6, ENSG00000286696, PPCDC, ENSG00000260483, PRMT2IP, FBXO22, ETFA, PEAK1, ENSG00000279373, CHRNA5, MORF4L1, ENSG00000288592, ENSG00000279719, ARNT2-DT, CPEB1, CPEB1-AS1, ENSG00000176700, ENSG00000291159, SEC11A, ENSG00000259416,
MFGE8, ABHD2, AC013565.3, RNU7-195P, FANCI, PRC1-AS1, VPS33B, VPS33B-DT, AC068831.6, ENSG00000284946, ENSG00000258647, FAM174B, ENSG00000289464, IGF1R, ENSG00000259424, TTC23, LRRC28, ENSG00000279846, MEF2A, SNRPA1, SNRPA1-DT, LUC7L, METTL26, WDR90, ENSG00000228201,
JMJD8, WDR24, Z92544.2, ANTKMT, AL031008.1, CCDC154, AL031600.3, MRPS34, EME2, TBL3, ENSG00000277602, NTHL1, TSC2, TRAF7, SNORD60, SNHG19, ENSG00000281010, MLST8, KCTD5, ENSG00000279901, FLYWCH1, PKMYT1, AC004233.3, HCFC1R1, THOC6,
LINC00921, ENSG00000290183, NAA60, ENSG00000263212, IFT38, TRIDDENT, CDIP1, MGRN1, DNAAF8, ANKS3, HAPSTR1, GRIN2A, AC007014.1, MIR548H2, LOC101927131, RSL1D1, ENSG00000263307, AC007601.2, CPPED1, BFAR, NTAN1, AC026401.1, AC109495.1, KNOP1, IQCK,
LYRM1, DCUN1D3, ERI2, DNAH3, METTL9, POLR3E, ENSG00000261045, CLN3, ENSG00000261832, SULT1A1, AC145285.6, SPNS1, ENSG00000261067, ENSG00000284685, QPRT, SPN, C16orf54, AC009133.3, DCTPP1, SEPHS2, ZNF764, SRCAP, SRCAP-AS1, BCL7C, AC135048.2,
CTF1, ZNF668, ZNF646, ARMC5, AC026471.1, LINC00273, RARRES2P6, AC018558.1, ENSG00000269622, ENSG00000261190, AC009039.1, CHD9, AKTIP, AC007496.1, IRX3, AC007343.1, ARL2BP, POLR2C, DRC7, KATNB1, NDRG4, CNOT1, LINC02126, TK2, AC010542.4,
CBFB, ATP6V0D1, ATP6V0D1-DT, CTCF, LOC100505942, THAP11, SLC7A6, PDF, TERF2, CYB5B, NOB1, ST3GAL2, FCSK, ENSG00000279412, ENSG00000279122, CMTR2, LOC102723786, CALB2, AP1G1, ENSG00000289937, AC116667.2, ZNRF1, CMC2, CENPN, ENSG00000286221,
GCSH, ENSG00000260643, ENSG00000284512, ENSG00000279681, AC099524.1, ENSG00000197943, MBTPS1, ENSG00000260018, TAF1C, LINC02139, AC092127.1, AC092723.4, MAP1LC3B, KLHDC4, ENSG00000260498, AC126696.1, ZC3H18, ENSG00000289151, PIEZO1, APRT, RNU6-430P, TUBB3, DEF8, CENPBD1P, AFG3L1P,
PRDM7, VPS53, TIMM22, CRK, RPA1, SMYD4, HIC1, SGSM2, TSR1, ENSG00000289388, MNT, CLUH, AC005696.1, HASPIN, ZZEF1, CYB5D2, ANKFY1, ARRB2, C1QBP, DHX33, ENSG00000262099, DERL2, MIS12, LOC105371508, TEKT1,
SPICP3, ENSG00000267532, ASGR2, DLG4, PHF23, ELP5, CTDNEP1, EIF5A, NEURL4, ENSG00000224647, TMEM102, CHRNB1, AC113189.3, ZBTB4, ENSG00000181222, MPDU1, MPDU1-AS1, WRAP53, TP53, ENSG00000214999, ENSG00000288993, PER1, SNORD118, MIR4521, CTC1,
SLC25A35, RPL26, ENSG00000263809, ENSG00000288750, ELAC2, ENSG00000230647, PMP22, LOC124903931, ENSG00000279660, NCOR1, PIGL, SNHG29, ENSG00000277108, FLCN, ENSG00000264187, PEMT, AC020558.1, DRG2, ALKBH5, MIEF2, B9D1, AC124066.1, MAPK7, USP22, RN7SL426P,
MAP2K3, LINC03146, KSR1, POLDIP2, VMA12, ENSG00000258924, SPAG5, ENSG00000227543, RPL23A, SNORD42B, FLOT2, AC024267.6, DHRS13, PHF12, TAOK1, AC068025.1, MIR4523, ANKRD13B, UTP6, NLE1, TAF15, AC015849.2, PIGW, MYO19, GGNBP2,
AATF, RPL23, SNORA21, LASP1, MED1, ORMDL3, LRRC3C, AC090844.2, PSMD3, CDC6, RARA, ENSG00000287644, CCR7, ENSG00000279775, SMARCE1, AC073508.3, EIF1, RAB5C, ENSG00000267261, STAT3, MIR5010, HSD17B1P1, COASY, TUBG2, VPS25,
DHX8, ETV4, TMEM101, ATXN7L3, SLC25A39, LOC124904009, HEXIM1, AC142472.1, WNT3, ENSG00000263798, MIR196A1, ATP5MC1, Metazoa_SRP, PHOSPHO1, FLJ40194, NGFR, ENSG00000279036, FAM117A, KAT7, AC009720.1, AC021491.4, ANKRD40, LUC7L3, COIL, MSI2,
ENSG00000286732, CUEDC1, TSPOAP1, TSPOAP1-AS1, MTMR4, ENSG00000289147, SEPTIN4, PPM1E, TRIM37, LOC124904039, MIR454, PRR11, SKA2, VMP1, PTRH2, TUBD1, HEATR6, ENSG00000267416, WFDC21P, H3P42, APPBP2, ENSG00000259349, ENSG00000267678, TANC2, AC005972.3,
TACO1, LIMD2, SMARCD2, ERN1, ENSG00000289957, SNORD104, SNHG25, SNORA50C, ENSG00000281311, TEX2, PECAM1, DDX5, CEP95, SMURF2, AXIN2, PSMD12, ENSG00000279361, AMZ2, AC005332.1, ABCA8, ENSG00000227036, LINC02003, ENSG00000266501, COG1, VCF1,
MTNAP1, CPSF4L, AC032019.1, SDK2, TTYH2, GPRC5C, MRPL58, FBF1, UBALD2, CYGB, AC015802.5, ENSG00000267084, SNHG20, LOC112268198, ENSG00000267506, AC021683.6, TMC6, ENSG00000279886, ENSG00000267676, ENSG00000279339, CARD14, RNF213, ENDOV, RNF213-AS1, AC120024.1,
LMTK1, MIR1250, ACTG1, NPLOC4, TSPAN10, CCDC137, OXLD1, AC139530.3, AC139530.1, ENSG00000262660, MRPL12, PPP1R27, MCRIP1, ANAPC11, ALYREF, AC129510.1, HEXD, OGFOD3, ENSG00000279066, CYBC1, AC132938.6, FN3KRP, ENSG00000263063, TBCD, CLUL1,
AP001178.3, TGIF1, AP002478.2, DLGAP1-AS3, ZBTB14, NDUFV2, ENSG00000265257, ENSG00000288939, GNAL, RNU7-129P, PTPN2, ENSG00000267656, LDLRAD4, RNMT, MIMS1, ESCO1, NPC1, NOL4, AC104985.1, ZNF24, RMP24, ENSG00000278986, SETBP1-DT, ATP5F1A, HAUS1,
ARK2N, LOXHD1, RPL17-C18orf32, RPL17, SNORD58B, ENSG00000267322, CXXC1, MBD2, POLI, ENSG00000277324, C18orf54, STARD6, NARS1, ENSG00000231544, NEDD4L, ALPK2, SEC11C, LMAN1, PIGN, RELCH, BCL2, KDSR, KDSR-DT, LOC124904358, ZNF407,
ZNF407-AS1, ENSG00000283452, TSHZ1, PTGR3, ENSG00000266844, ENSG00000263146, MIER2, TPGS1, ENSG00000266933, BSG, ENSG00000267751, MISP, ARID3A, AC004528.2, ATP5F1D, CIRBP, CIRBP-AS1, DAZAP1, RPS15, TCF3, ATP8B3, KLF16, ADAT3, SCAMP4, CSNK1G2,
AC005306.1, MKNK2, PLEKHJ1, SF3A2, MIR6789, MIR7108, NCLN, FZR1, TEKTIP1, PIP5K1C, APBA3, MRPL54, TIPE1, DPP9, MIR7-3HG, UHRF1, RPL36, HSD11B1L, MICOS13, CATSPERD, RANBP3, RANBP3-DT, ACSBG2, MLLT1, CLPP,
AC011491.3, TNFSF9, INSR, ARHGEF18, ENSG00000267852, PNPLA6, ENSG00000268614, AC010336.3, SNAPC2, ZNF266, ENSG00000287275, ENSG00000196605, DNMT1, MIR4322, S1PR2, ICAM1, ICAM5, ICAM4-AS1, RAVER1, AC114271.1, SLC44A2, ILF3, ILF3-DT, DNM2, MIR638,
YIPF2, TIMM29, CCDC159, ZNF653, ENSG00000267477, ELOF1, ZNF433-AS1, ENSG00000286098, RPL28P5, ENSG00000196826, ENSG00000230310, ZNF564, ZNF791, ZNF490, DHPS, ENSG00000285589, TRIR, PRDX2, THSD8, RNASEH2A, FARSA, RAD23A, TRMT1, NACC1, AC011446.3,
ENSG00000267598, ZSWIM4, DCAF15, RFX1, AC022098.4, PRKACA, ADGRL1-AS1, GIPC1, AKAP8L, ENSG00000267594, KLF2, EPS15L1, AC008764.5, ENSG00000279748, MED26, ENSG00000141979, COLGALT1, CCDC124, MPV17L2, ISYNA1, ELL, KXD1, UBA52, AC005197.1, COPE,
DDX49, SUGP2, ARMC6, ENSG00000064489, RFXANK, ENSG00000213999, BORCS8, SUGP1, MAU2, TSSK6, NDUFA13, ENSG00000258674, DPY19L3, DPY19L3-DT, GPATCH1, ENSG00000289378, LSM14A, LSR, RBM42, IGFLR1, LIN37, PROSER3, ENSG00000280194, ALKBH6, ENSG00000248101,
LOC101927572, TBCB, POLR2I, ENSG00000279504, AC092295.1, ZNF260, ZNF790, ZNF527, ZNF570, ZNF569, SPRED3, MAP4K1, EIF3K, ENSG00000269172, SYCN, GMFG, SAMD4B, ENSG00000288919, MIR4530, PLEKHG2, COQ8B, ITPKC, AXL, HNRNPUL1, EXOSC5,
BCKDHA, RPS19, ZNF574, ENSG00000289115, ENSG00000288671, GSK3A, ENSG00000279539, ENSG00000213904, XRCC1, PINLYP, L34079.3, ZNF576, IRGQ, SRRM5, ZNF221, ZNF230, ZNF230-DT, ZNF180, CLPTM1, ENSG00000267348, PPP1R37, TRAPPC6A, BLOC1S3, POLR1G, GIPR,
SYMPK, MYPOP, PPP5C, SAE1, INAFM1, MEIS3, KPTN, ENSG00000268061, NAPA, RPL23AP80, ENSG00000271150, SYNGR4, TMEM143, ENSG00000268465, BCAT2, PPP1R15A, BAX, ENSG00000268157, FCGRT, RRAS, BCL2L12, IRF3, PRMT1, PNKP, SPIB,
SMIM47, KLK13, CTU1, VSIG10L, ENSG00000269388, LINC01530, ZNF613, ZNF350, ZNF766, LOC137778871, ZNF320, ZNF160, PRPF31, TFPT, PPP1R12C, AC010327.8, DNAAF3, TMEM150B, KMT5C, AC020922.4, RPL28, UBE2S, ZNF628, ENSG00000269859, CCDC106,
ZNF787, ZSCAN5A, ZSCAN5A-AS1, ZNF460, ZNF460-AS1, ZNF549, ZNF551, ENSG00000269026, ZNF606, ZNF606-AS1, ZNF544, ENSG00000283515, ERVK3-1, ZSCAN22, LOC105372480, ZNF497, ENSG00000252211, ENSG00000268230, ENSG00000269054, ZNF837, RNF225, ZNF324, RPL23AP79, ENSG00000289033, NOL10,
RN7SL832P, PDIA6, AC009486.1, DDX1, TTC32, ENSG00000271991, WDR35, WDR35-DT, HS1BP3, LDAH, ATAD2B, UBXN2A, WDCP, RNU6-370P, SF3B6, FAM228B, TP53I3, LINC01381, CIMIP2C, OST4, GTF3C2, GTF3C2-AS2, BABAM2, RBKS, TRMT61B,
BIRC6, QPCT, ENSG00000285925, CDC42EP3, RNU6-951P, AC009229.1, HNRNPLL, TMEM178A, OXER1, THADA, PLEKHH2, PREPL, CAMKMT, RN7SKP119, MSH6, ENSG00000231334, FANCL, AC007250.1, ENSG00000228590, AC107081.4, RPL23AP37, LINC02579, SLC1A4, ACTR2, ENSG00000273763,
LOC105369167, MEIS1, LINC02831, PNO1, DNAAF10, PPP3R1, AC017083.1, PPP3R1-AS1, PCBP1, TIA1, TIMCC, AC022201.2, ZNF638, RNU6-105P, EMX1, ALMS1, ENSG00000285068, MTHFD2, MRPL53, TTC31, CCDC142, PCGF1, AUP1, HTRA2, DOK1,
POLE4, GCFC2, AC005034.6, SUCLG1, ENSG00000289076, TMSB10, RETSAT, ELMOD3, GGCX, VAMP8, IMMT, AC009309.1, KDM3A, RNU2-63P, LOC105374852, SMYD1, RPIA, EIF2AK3, ENSG00000287362, DUSP2, STARD7, ENSG00000204685, SNRNP200, COX5B, LOC124900516,
MITD1, MRPL30, REV1, RPL31, AC016738.1, IL33R, ENSG00000233639, TSLIG2, ENSG00000272994, ENSG00000290119, GMCL1P2, SH3RF3, ENSG00000259863, ZC3H6, POLR1B, ACTR3, AC110769.2, LINC01191, AC110769.1, DPP10, DDX18, STEAP3-AS1, TMEM37, PTPN4, TMEM185B,
GLI2, RNU4ATAC, ENSG00000265451, CLASP1, NIFK-AS1, UGGT1, ENSG00000289982, VMA22, IMP4, CCNT2, ENSG00000224043, MCM6, CXCR4, QTMAN, ORC4, MBD5, LYPD6B, RIF1, ARL6IP6, PRPF40A, BAZ2B, BAZ2B-AS1, TANK, ENSG00000224467, CERS6,
ENSG00000214369, SSB, ENSG00000213981, GORASP2, PDK1, ENSG00000225205, PDE11A, CHROMR, PRKRA, PJVK, ENSG00000237877, ZC3H15, BOLL, TYW5, MAIP1, AOX2P, BZW1, BZW1-AS1, FAM117B, CYP20A1, ENSG00000289294, CREB1, ENSG00000223725, PLEKHM3, IDH1,
IDH1-AS1, PIKFYVE, SPAG16, ENSG00000196096, BARD1, SNHG31, XRCC5, DIRC3, AAMP, PNKD, TTLL4, WNT6, NHEJ1, ABCB6, STK11IP, EPHA4, RNU6-619P, WDFY1, ENSG00000286239, SLC19A4P, ENSG00000289157, ENSG00000230385, C2orf72, PTMA, ATG16L1,
ENSG00000237784, SH3BP4, COPS8, COPS8-DT, RAB17, RAB17-DT, PER2, ENSG00000283635, ENSG00000225521, PPP1R7, PASK, HDLBP, SEPTIN2, STK25, ENSG00000289555, LOC105373974, PSMF1, AL110114.1, SDCBP2, SDCBP2-AS1, NSFL1C, SIRPA, AL117335.1, STK35, IDH3B,
ENSG00000228293, AP5S1, PANK2, ENSG00000229539, PRNP, RPS4XP2, TMEM230, CRLS1, MCM8-AS1, ENSG00000224711, TMX4, ENSG00000229766, SNAP25, SNAP25-AS1, MKKS, ESF1, NDUFAF5, KIF16B, RRBP1, SNX5, MGME1, KAT14, PET117, LINC00851, CRNKL1,
KIZ-AS1, ENSG00000279164, NANP, ZNF337-AS1, ENSG00000236542, BCL2L1, TPX2, ENSG00000289492, TM9SF4, CDK5RAP1, ENSG00000288878, NECAB3, AL121906.1, CHMP4B, ZNF341-AS1, MYH7B, GSS, RBM39, ENSG00000289872, ENSG00000219608, AL035420.1, NORAD, AAR2, MROH8, RPN2,
MANBAL, AL034422.1, BLCAP, AL109614.1, CTNNBL1, VSTM2L, TTI1, RPRD1B, SNHG17, TOP1, OSER1, FITM2, HNF4A-AS1, SERINC3, AL021578.1, PIGT, CTSA, NEURL2, ZNF335, NCOA5, AL031666.3, RPL35AP, RNU6-497P, STAU1, DDX27,
ZNFX1, ZFAS1, SNORD12C, ENSG00000274760, ENSG00000277830, RNF114, AL161937.1, LINC01270, PTPN1, RIPOR3-AS1, PARD6B, DPM1, MOCS3, ZFP64, TSHZ2, ZNF217, CASS4, RTF2, TFAP2C, PCK1, RAB22A, ENSG00000291067, VAPB, ENSG00000215440, NELFCD,
ENSG00000285091, ADRM1, ENSG00000272259, YTHDF1, PTK6, STMN3, RTEL1-TNFRSF6B, RTEL1, SLC2A4RG, ENSG00000268858, HSPA13, LOC105372738, C21orf91, AP000477.1, AP001596.1, MAP3K7CL, AP000255.1, CFAP298, CFAP298-TCP10L, IFNAR1, ENSG00000289238, TMEM50B, DNAJC28, CBR1, ENSG00000289001,
MORC3, AP000692.2, LOC105372802, LCA5L, BACE2, MIR3197, AP001610.3, ENSG00000227702, PRDM15, C2CD2, ZNF295-AS1, ENSG00000289322, AP001046.1, LINC01679, ENSG00000281420, ENSG00000288593, ENSG00000182912, PICSAR, FTCD, MCM3AP, YBEY, LINC00528, ENSG00000260924, ENSG00000289481, DGCR8,
MED15, THAP7, THAP7-AS1, BCRP2, YDJC, RNA5SP493, PPM1F, ENSG00000224086, TOP3B, ZNF280A, PRAME, PRAME-AS, IGLC5, IGLC6, RSPH14, RAB36, MMP11, ENSG00000215464, SEZ6L, LOC105372971, ASPHD2, MIAT, Z99774.1, MIATNB, ENSG00000275942,
ENSG00000276991, Z93930.3, AP1B1, ENSG00000290778, GAL3ST1, PES1, MORC2, TUG1, SMTN, ENSG00000214125, RNF185, MIR3928, Z82244.2, MYH9, MYH9-DT, FOXRED2, EIF3D, NCF4, ENSG00000235237, GGA1, PICK1, PLA2G6, DDX17, CBY1, FAM227A,
CACNA1I, MRTFA, EP300, MIR1281, L3MBTL2, ZC3H7B, TOB2, ENSG00000289841, PHF5A, WBP2NL, PHETA2, NDUFA6, NDUFA6-DT, AL021878.2, SERHL, SERHL2, TTLL12, ENSG00000289858, GTSE1, GTSE1-DT, TRMU, TAFA5, ENSG00000288834, TRABD, MAPK11,
SYCE3, LOC124906209, BHLHE40-AS1, AC022382.2, BRPF1, IL17RE, CRELD1, ATP2B2-IT1, ATG7, CHCHD4, TMEM43, XPC, LSM3, SLC6A6, NR2C2, FGD5-AS1, RBSN, ENSG00000289750, KAT2B, NKIRAS1, ENSG00000228791, ENSG00000272282, STT3B, ENSG00000288926, CMTM7,
UBP1, DCLK3, XYLB, EIF1B, ENTPD3-AS1, ENSG00000199906, AC099541.1, SS18L2, SEC22C, ENSG00000289558, CCDC13-AS1, CCDC13, ENSG00000186448, ENSG00000233509, ZNF501, AC099782.2, CCR9, FYCO1, ENSG00000288717, CRIPTO, PRSS43P, CCDC12, PTPN23, PTPN23-DT, SMARCC1,
DHX30, NME6, ENSG00000289043, SHISA5, UCN2, UQCRC1, SLC25A20, DALRD3, NDUFAF3, MIR425, MIR191, QRICH1, ENSG00000290315, IHO1, USP4, GPX1, DAG1, MIR5787, HEMK1, PCBP4, UQCC5, PRKCD, DCP1A, CACNA1D, WNT5A,
APPL1, HESX1, ENSG00000174840, AC092418.2, DENND6A, DENND6A-DT, SLMAP, FHIT, ARL6IP5, FOXP1, AC104435.2, ROBO1, CGGBP1, C3orf38, NSUN3, DHFR2, NECTIN3, PHLDB2, SLC35A5, ATG3, CD200R1L, ARHGAP31-AS1, PLA1A, AC126182.3, GOLGB1,
ENSG00000288868, PLXNA1, LINC02016, EEFSEC, RUVBL1, RPN1, CNBP, LOC105374101, H1-10, ENSG00000206417, RPL32P3, TMCC1, NUDT16L2P, NUDT16-DT, ENSG00000288700, EPHB1, MSL2, NCK1, NCK1-DT, IL20RB, ARMC8, FAIM, SLC25A36, GK5, PLOD2,
HPS3, ENSG00000289086, ERICH6, SIAH2, ENSG00000244265, ENSG00000289005, ENSG00000239941, MBNL1, AC078788.2, ENSG00000242537, CCNL1, AC092944.1, MLF1, MLF1-DT, SPTSSB, ZBBX, PDCD10, SERPINI1, AC092954.1, MYNN, SEC62, FHL1P1, FNDC3B, ECT2, TBL1XR1,
KCNMB3, MTHFD2P7, SOX2, ENSG00000289435, PARL, RPSAP31, ENSG00000283765, AP2M1, ALG3, EEF1AKMT4, EEF1AKMT4-ECE2, PSMD2, MAGEF1, LOC107986163, MIR548AQ, DNAJB11, TBCCD1, RFC4, AC112907.1, AC108681.1, ENSG00000231770, TMEM44, ENSG00000229334, LOC124909475, ENSG00000224614,
TFRC, RNF168, LRCH3, ATP5ME, MYL5, AC078852.2, NELFA, NOP14, GRK4, ENSG00000251271, STX18, STX18-AS1, MSX1, LINC01587, ENSG00000288588, MRFAP1L1, ENSG00000287331, KIAA0232, TBC1D14, AC097381.3, ALG1L3P, SLC2A9-AS1, QDPR, LAP3, NCAPG,
DCAF16, LCORL, MIR218-1, PPARGC1A, SEPSECS, ENSG00000281501, TBC1D19, LIAS, RPL9, N4BP2, ENSG00000205794, RNA5SP160, LIMCH1, LINC00682, LNX1-AS2, CLOCK, CEP135, EXOC1-AS1, AASDH, ENSG00000269921, CHAER1, ADGRL3, LOC101927237, YTHDC1, UTP3,
MOB1B, MOB1B-AS1, ANKRD17, ANKRD17-DT, CXCL8, CXCL6, G3BP2, USO1, SDAD1, ART3, NUP54, ENSG00000286074, CCDC158, CCNG2, ANXA3, HNRNPD, ENSG00000272677, SEC31A, PTPN13, AFF1, C4orf36, PPM1K, PPM1K-DT, RNU6-1059P, EIF4E,
AC019131.1, ENSG00000279098, SLC9B1, PPA2, LEF1-AS1, CASP6, ELOVL6, ANK2, CAMK2D, CCNA2, BLTP1, FGF2, LINC01091, AC093772.2, PLK4, LOC101927259, AC115622.1, PABPC4L, LOC105377438, NOCT, ELF2, ENSG00000288785, SMARCA5, SLC10A7, ENSG00000288998,
AC097450.1, TMEM184C, ENSG00000251298, PRMT9, MIR4799, RPS3A, AC093599.1, TRIM2, ENSG00000288637, TLR2, ETFDH, C4orf46, MSMO1, TLL1, CBR4, ENSG00000251445, ENSG00000229204, ENSG00000289508, AGA, CDKN2AIP, AC084871.1, UFSP2, CFAP96, TRIML2, FRG1,
FRG1-DT, ENSG00000248925, PDCD6, PDCD6-AHRR, AHRR, SLC12A7, NSUN2, SRD5A1, ENSG00000279011, TRIO, ANKH, RPL37, CCDC152, ANXA2R, ANXA2R-AS1, ZBTB35, TMEM267, AC114956.3, FGF10, FGF10-AS1, CCNO-DT, DDX4, KIF2A, ENSG00000288643, SREK1IP1,
CWC27, PPWD1, CENPK, ERBIN, CENPH, ENSG00000280187, ENSG00000249293, CERT1, POLK, ENSG00000249372, AP3B1, SCAMP1, SCAMP1-AS1, FAM151B-DT, ZCCHC9, CKMT2-AS1, AC026726.1, RPS23, ENSG00000205464, MIR4280, RASA1, CCT7P2, SLF1, KIAA0825, AC025766.1,
PCSK1, CAST, LNPEP, AC009126.1, PAM, ENSG00000289260, DCP2, TICAM2, ENSG00000249249, ARL14EPL, DTWD2, DMXL1, ENSG00000249494, SNX2, CEP120, LMNB1, LMNB1-DT, SHROOM1, ZCCHC10, ENSG00000287054, TGFBI, ETF1, ENSG00000289155, CTNNA1, CTNNA1-AS1,
CYSTM1, SRA1, VTRNA1-2, VTRNA1-3, PCDHB14, ENSG00000279983, PCDH1, LINC01844, NR3C1, SH3RF2, GRXCR2, LARS1, TCERG1, DPYSL3, TCOF1, CD74, CCDC69, MIR6499, CLMAT3, GEMIN5, AC010476.2, THG1L, ENSG00000279204, HMMR, NUDCD2,
C5orf58, AC008429.3, RPL26L1, RPL26L1-AS1, C5orf47, KIAA1191, ZNF346, ZNF354A, ZNF454, LTC4S, MRNIP, MRNIP-DT, FLT4, MGAT1, LINC00847, HEIH, LINC01962, TRIM41, MIR4638, ENSG00000289842, MYLK4, RIPK1, ENSG00000272277, FARS2, LYRM4,
BLOC1S5, BLOC1S5-TXNDC5, PAK1IP1, C6orf52, SMIM13, PHACTR1, LOC100130357, NOL7, ENSG00000261071, ENSG00000229931, DEK, C6orf62, LINC02828, ENSG00000288851, H3C2, H1-2, H3C9P, HCG11, AL021918.3, H1-5, AL358933.1, ZSCAN16-AS1, ZSCAN9, SCAND3, HLA-F-AS1,
ENSG00000227758, ENSG00000273340, AL645939.5, POLR1H, POLR1HASP, ENSG00000278773, TRIM26, LINC02569, TUBB, IER3, SFTA2, ENSG00000233529, ENSG00000229836, MICA, HCP5, ENSG00000233902, MICB, PRRC2A, ENSG00000289375, CSNK2B, GPANK1, ENSG00000263020, ABHD16A, SNORD48, SNHG32,
CFB, SKIC2, NELFE, FKBPL, BRD2, AL645941.3, SLC39A7, RXRB, HCG25, ENSG00000289975, VPS52, RPS18, RGL2, ENSG00000289100, HMGA1, ENSG00000288879, ILRUN, ILRUN-AS1, PPIL1, C6orf89, CMTR1, MIR4462, BTBD9, SAYSD1, DAAM2-AS1,
TDRG1, LINC00951, NFYA, TFEB, ENSG00000124593, PRICKLE4, MRPS10, ENSG00000231113, SRF, DNPH1, YIPF3, POLR1C, VEGFA, AL136131.3, AARS2, CDC5L, ENPP4, AL035701.1, ADGRF4, GSTA4, RN7SK, GCLC, MIR4282, MTO1, SLC17A5,
COL12A1, IRAK1BP1, TPBG, UBE3D, PGM3, TBX18, SYNCRIP, ENSG00000271793, ENSG00000111850, MAP3K7, MANEA, MANEA-DT, UFL1, ENSG00000233797, COQ3, HACE1, ENSG00000271099, ATG5, RNU6-117P, LINC02532, BEND3, ENSG00000276620, SEC63, ENSG00000272476, AFG1L,
RNY3P11, CCDC162P, CDK19, AMD1, GTF3C6, FCF1P5, REV3L, TRAF3IP2-AS1, FRK, TSPYL1, RWDD1, ENSG00000289304, PKIB, TPD52L1, NCOA7, TRMT11, RNF146, BCLAF1, LOC124901408, ENSG00000220412, CITED2, VTA1, NMBR, ENSG00000232618, PEX3,
ADAT2, RNA5SP221, SF3B5, GRM1, RAB32, ZC3H12D, PPIL4, GINM1, ULBP2, ULBP3, ZBTB2, DCPH1, RMND1, FBXO5, AL080276.2, TIAM2, TMEM242, ENSG00000271040, SRP72P2, AL627422.2, RSPH3, TAGAP-AS1, LOC102724087, AL590286.2, RNU6-730P,
ENSG00000112541, LINC00602, ERMARD, DYNLT2, AL603783.1, AL596442.4, PSMB1, TBP, AC147651.3, DNAAF5, PRKAR1B, GET4, GPR146, GPER1, INTS1, AC093734.1, PSMG3, PSMG3-AS1, EIF3B, BRAT1, IQCE, GNA12, AC072054.1, PAPOLB, ACTB,
AC006483.2, RNF216, DAGLB, KDELR2, C1GALT1, RPA3, UMAD1, ENSG00000283549, PHF14, TMEM106B, ANKMY2, AGR3, SP4, ENSG00000290069, SNHG26, KLHL7, ENSG00000230658, CYCS, SNX10, HOXA2, AC004691.1, AQP1, EEPD1, EPDR1, LOC100422519,
ENSG00000233225, STK17A, COA1, DBNL, ENSG00000288746, YKT6, NUDCD3, DDX56, H2AZ2, H2AZ2-DT, SNHG15, COBL, VOPP1, FKBP9P1, LOC100996437, CALN1, BAZ1B, ABHD11, ELN, POR, MIR4651, ABCB1, AC003991.1, GATAD1, BET1,
ENSG00000231170, DYNC1I1, SDHAF3, ATP5MF, ATP5MF-PTCD1, ZNF789, ZKSCAN1, MCM7, AP4M1, MEPCE, LRCH4, FBXO24, GNB2, SERPINE1, AP1S1, MOGAT3, FIS1, AC073517.1, PMPCB, ENSG00000225329, SYPL1, LINC02577, DUS4L, COG5, DUS4L-BCAP29,
CBLL1, CBLL1-AS1, DNAJB9, THAP5, DOCK4, ZNF277, SAMTOR, SMIM30, ENSG00000289630, LINC01393, ING3, CPED1, AC004594.1, ENSG00000224897, AC000372.1, ZNF800, TNPO3, TPI1P2, AHCYL2, NRF1, AC078846.1, LINC03008, LOC100506937, RPS15AP23, LRGUK,
BPGM, ENSG00000290805, NUP205, KIAA1549, ZC3HAV1, MRPS33, AGK, AGK-DT, SSBP1, WEE2-AS1, MTCO1P55, TMEM139, FAM131B-AS2, ENSG00000290816, RNY3, ZNF398, ZNF783, ZNF777, LOC728743, AC099552.3, AC099552.5, RNF32, RNF32-DT, LOC105375614, AGPAT5,
ENSG00000249898, ERI1, ENSG00000248538, DEFB134, LONRF1, FGL1, INTS10, ENSG00000280215, ENSG00000273484, DOK2, EGR3, SLC25A37, KCTD9, CDCA2, MIR6843, ESCO2, RNU6-1276P, INTS9, HMBOX1, DUSP4, ENSG00000285601, GTF2E2, ENSG00000253569, ERLIN2, LOC102723701,
BRF2, EIF4EBP1, TACC1, ANK1, KAT6A, ENSG00000289603, AP3M2, AC103724.3, FNTA, TGS1, TMEM68, LYN, CA8, AC120042.2, LINC00251, AC084082.1, RRS1, RRS1-DT, ADHFE1, ENSG00000285791, AC009879.4, ENSG00000245910, NCOA2, KCNB2, ENSG00000254105,
ELOC, LOC124902076, RNU7-174P, RNU11-6P, E2F5, ENSG00000260493, CA3, ENSG00000254380, WWP1, WWP1-AS1, MMP16, ENSG00000253553, OSGIN2, NBN, LOC105375635, NDUFAF6, MTERF3, PTDSS1, LAPTM4B, POP1, RIDA, ANKRD46, LINC02845, RRM2B, ENSG00000246263,
ENSG00000253320, AC025370.1, LRP12, RSPO2, NUDCD1, ENY2, EBAG9, EBAG9UORF, EIF3H, ENPP2, TAF2, AP005717.2, DEPTOR, ENSG00000245330, AC108136.1, TBC1D31, KLHL38, TMEM65, MTSS1, ZNF572, TRIB1, ENSG00000253111, ENSG00000253438, PCAT2, MIR1204,
ENSG00000225259, AC083843.2, ENSG00000289405, CHRAC1, AGO2, ENSG00000280303, PTP4A3, ASTILCS, LINC00051, JRK, GLI4, MINCR, RHPN1, RHPN1-AS1, PYCR3, PUF60, ENSG00000287222, ENSG00000204791, CYC1, MIR6848, DGAT1, SLC52A2, CATSPERQ, ENSG00000271698, ADCK5,
AC084125.4, ZNF250, DMRT1, SMARCA2, PUM3, ENSG00000289552, RFX3, ENSG00000232104, ENSG00000288963, GLIS3, RCL1, AL354707.1, ENSG00000289185, ATP5PDP3, NFIB, CCDC171, SAXO1, RRAGA, RPS6, LINC01239, ELAVL2, AL161628.1, RIGI, B4GALT1, B4GALT1-AS1,
CHMP5, BAG1, SUGT1P1, UBAP1, STOML2, TMEM8B, HINT2, TOMM5, ENSG00000256966, DCAF10, SLC25A51, ENSG00000255872, ALDH1B1, ENSG00000291061, FXN, ENSG00000285130, PTAR1, GDA, C9orf40, ENSG00000203321, RMI1, NTRK2, AGTPBP1, SEMA4D, SPTLC1,
CENPP, NOL8, IPPK, NINJ1, ZNF169, LINC02603, AL354861.3, ERCC6L2-AS1, ERCC6L2, PRXL2C, TSTD2, NCBP1, ANKS6, ENSG00000277465, ERP44, INVS, ZNF189, MRPL50, ENSG00000230418, SMC2, FKTN, FKTN-AS1, ENSG00000228948, RAD23B, TXN,
MUSK, ZNF483, PTGR1, RPL32P22, FKBP15, SLC31A1, PRPF4, CDC26, WDR31, RGS3, AKNA, WHRN, ASTN2, TLR4, ENSG00000285082, CDK5RAP2, MEGF9, PSMD5, RC3H2, PSMB7, NR6A1, RPL35, ARPC5L, SCAI, PPP6C,
GAPVD1, ZNF79, LRSAM1, RPL12, TOR2A, NAIF1, PTGES2, PTGES2-DT, COQ4, URM1, AL356481.3, ZDHHC12, ENSG00000223478, NTMT1, RN7SL665P, AL157938.4, UCK1, RAPGEF1, CFAP77, SURF6, MED22, RPL7A, ADAMTS13, MYMK, WDR5,
ENSG00000273249, RNU6ATAC, UBAC1, NALT1, MIR4674, SNHG7, SNORA17A, ENSG00000281808, MT-TF, MT-RNR1, MT-ND5, MT-TH, MT-TS2, MT-TL2, ENSG00000169093, AKAP17A, CD99P1, MIR6089, LINC03112, CTPS2, SYAP1, SCML1, CDKL5, MBTPS2, MAGEB2,
ENSG00000289068, AL592164.2, BCOR, MKRN4P, DDX3X, MAOB, RGN, USP11, UXT, UXT-AS1, OTUD5, ENSG00000288908, SMC1A, RIBC1, HUWE1, VCF2, SNX12, NONO, GCNA, RPS4X, JPX, ENSG00000274430, ENSG00000276784, TENT5D, CHMP1B2P,
TSPAN6, NXF3, RAB40A, SLC25A53, PWWP3B, STEEP1, NKAP, ENSG00000282933, AIFM1, AL139234.1, FHL1, FMR1NB, PASD1, ZNF185, PNCK, HCFC1, TMEM187, FAM3A, DKC1
